# retrograde transport, vesicle recycling within Golgi

Organism: Sus scrofa
Source: Gene Ontology annotations
Aspect: biological process
Evidence codes: IBA biological aspect of ancestor; IEA electronic annotation

The retrograde movement of substances within the Golgi, mediated by COP I vesicles. Cis-Golgi vesicles are constantly moving forward through the Golgi stack by cisternal progression, eventually becoming trans-Golgi vesicles. They then selectively transport membrane and luminal proteins from the trans- to the medial-Golgi while leaving others behind in the trans-Golgi cisternae; similarly, they selectively move proteins from the medial- to the cis-Golgi.

Genes annotated directly (5):
- COG1 (component of oligomeric golgi complex 1): involved in, IEA
- COG2 (component of oligomeric golgi complex 2): involved in, IEA
- COG3 (component of oligomeric golgi complex 3): involved in, IBA; IEA
- COG6 (component of oligomeric golgi complex 6): involved in, IBA; IEA
- COG8 (component of oligomeric golgi complex 8): involved in, IBA; IEA

Genes annotated directly: involved in, IBA (4):
- DOP1B (DOP1 leucine zipper like protein B)
- GOLGA5 (golgin A5)
- DOP1A (DOP1 leucine zipper like protein A)
- COG4 (component of oligomeric golgi complex 4)

Identifier: GO:0000301
Synonyms: retrograde (vesicle recycling within Golgi) transport
Parent terms: is a intra-Golgi vesicle-mediated transport
